sensory perception of touch
Sus scrofa, Gene Ontology annotations

The series of events required for an organism to receive a touch stimulus, convert it to a molecular signal, and recognize and characterize the signal. This is a neurological process. The perception of touch in animals is mediated by mechanoreceptors in the skin and mucous membranes and is the sense by which contact with objects gives evidence as to certain of their qualities. Different types of touch can be perceived (for example, light, coarse, pressure and tickling) and the stimulus may be external or internal (e.g. the feeling of a full stomach).

Identifier: GO:0050975
Synonyms: perception of touch; tactile sense; taction; tactition
Parent terms: is a sensory perception of mechanical stimulus
Child terms with annotated genes: detection of mechanical stimulus involved in sensory perception of touch (1)
Aspect: biological process
Evidence codes: ISS sequence or structural similarity

Genes annotated directly (1):
- RAB3A (RAB3A, member RAS oncogene family): involved in, ISS

Further genes annotated to more specific terms (1):
- KCNA1 (potassium voltage-gated channel subfamily A member 1)
